Gene set: Yellow fever virus envelope protein
Species: Homo sapiens
Database: Enrichr library Virus-Host PPI P-HIPSTer 2020
Set type: human proteins that interact, or are predicted to interact, with a virus or viral protein
Resource: http://phipster.org/

Genes (29):
AIP, AIPL1, ATM, B2M, BIRC2, BIRC3, CD101, CD8A, CD8B, CTLA4, FKBPL, FN1, GRB2, HSP90AA1, HSP90AB1, HSPA8, LILRB1, PSME2, SIRPA, SIRPB2, SNX1, STAT3, TRGV3, VCAM1, VPREB3,
VSTM2B, YWHAE, YWHAQ, YWHAZ
